Disease: extrapulmonary tuberculosis
Species: Homo sapiens
Database: Rat Genome Database disease ontology annotations
Description: A tuberculosis that occurs at body sites other than the lung.
Identifier: DOID:0050598
Parent terms: is a tuberculosis
Child terms with annotated genes: pleural tuberculosis (13); central nervous system tuberculosis (2); skeletal tuberculosis (1); urogenital tuberculosis (1)
Evidence codes: IAGP association of genotype and phenotype; IEP expression pattern

Genes annotated directly (4):
- CLEC4M (C-type lectin domain family 4 member M): susceptibility, IAGP PMID:24874302
- CD209 (CD209 molecule): susceptibility, IAGP PMID:24874302
- CXCL8 (C-X-C motif chemokine ligand 8): IEP PMID:16001981
- EREG (epiregulin): susceptibility, IAGP PMID:30634928

Further genes annotated to more specific terms (16):
- TLR4 (toll like receptor 4)
- CCR2 (C-C motif chemokine receptor 2)
- IL1B (interleukin 1 beta)
- IL1RN (interleukin 1 receptor antagonist)
- IL4R (interleukin 4 receptor)
- IL27 (interleukin 27)
- FOXP3 (forkhead box P3)
- ADA2 (adenosine deaminase 2)
- TNF (tumor necrosis factor)
- HLA-DQA1 (major histocompatibility complex, class II, DQ alpha 1)
- IL33 (interleukin 33)
- CCR5 (C-C motif chemokine receptor 5)
- CCL22 (C-C motif chemokine ligand 22)
- ADA (adenosine deaminase)
- TNC (tenascin C)
- MMP9 (matrix metallopeptidase 9)
